neurofilament cytoskeleton
Gallus gallus, Gene Ontology annotations

Intermediate filament cytoskeletal structure that is made up of neurofilaments. Neurofilaments are specialized intermediate filaments found in neurons.

Identifier: GO:0060053
Parent terms: is a intermediate filament cytoskeleton
Aspect: cellular component
Evidence codes: IBA biological aspect of ancestor; IEA electronic annotation

Genes annotated directly (1):
- SYNM (synemin): is active in, IBA | located in, IEA
